GOBP_DNA_DOUBLE_STRAND_BREAK_PROCESSING_INVOLVED_IN_REPAIR_VIA_SINGLE_STRAND_ANNEALING
Mus musculus, MSigDB 2026.2.Mm, GO biological process

DNA double-strand break processing involved in repair via single-strand annealing

Exact source: GO:0010792

Members (5):
Rad52, Rbbp8, Helq, Slx4, Rnf138
